ZNF71 (zinc finger protein 71)
Homo sapiens, ChEA3 tissue library, circulatory

Content: genes co-expressed with the factor in samples of this tissue

Co-expressed genes (300):
ZNF79, TRIM65, TIGD5, AARS2, SH3RF3, PWWP2B, ZBED1, PLEKHG5, PPP1R37, BRF1, STK25, PLCB3, GALK1, PPP1R26, TECPR1, ZBTB17, SCARF1, ZSCAN2, NADSYN1, PLEKHG4, ZNF74, FBXL19, SLC26A1, DGKQ, ZNF710,
TDRD10, VILL, DNAJC5, ZBTB42, AC093724.2, BORCS6, KIF1C, EPHB2, TINAGL1, CASTOR2, CAPN10, BCAR1, ZNF646, UBTD1, CCDC188, UNC45A, MARCHF2, VPS18, CDK9, SH3TC1, APBB1, DNASE1L1, KANK3, PNPLA6, FBXW9,
CUL9, TSPAN15, ZNF324B, TAOK2, QRICH2, ZNF205, FOXK2, MUS81, PGS1, ME3, PHETA1, NEURL4, SH2D3C, PHOSPHO1, RABEP2, OPRL1, TMEM121, MEX3D, KLHL25, PIAS4, TUBGCP6, EXOC7, IMPDH1P10, KRT19, NPLOC4,
LMTK1, GNRHR2P1, HYAL2, TBC1D29P, HPCAL1, PPP4C, CERS1, CRACD, MOB2, FAAP100, RASIP1, PCDH1, PPM1F, DAPK3, TBC1D16, TOR4A, LZTR1, SEMA6B, NISCH, FAM171A2, RP11-162P23.2, ADAM15, ZNF775, RFLNA, CLMB,
INTS5, SPTBN5, TMEM250, ICAM2, APBA3, HS1BP3, MAPK12, OXCT2P1, MPST, RP11-298A10.1, FBXL14, PREX1, TRIM46, EXD3, SLC33A2, SULF2, BCR, C6orf47, ANKRD13B, SGSM2, B3GNT8, ZFP92, CDH5, TRMT2A, LMBR1L,
SLC2A6, GRAP, PAOX, SDCBP2, PPP6R2, SIPA1, FAM131A, TMEM102, NAGS, FCSK, HBQ1, ZNF282, EHD4, ZDHHC1, FES, TRIM3, CAVIN1, STAB1, CPLANE2, RP11-488L18.3, ACVRL1, LRRC8A, MAP3K3, POLG, SNCG,
TCAF2P1, TYK2, ZC3H10, WDR24, ARVCF, KYAT1, AC129492.1, TMEM25, TOP3B, NYAP1, SLC35E4, RP13-128O4.3, HPS6, HMOX2, MIEF2, CDK2AP2P2, AMBRA1, PLXNA2, PTCHD3P1, RALGDS, TCAF1P1, MROH1, PKN1, TBC1D22A, FNDC11,
STRIP1, PACS2, PGAP6, SGSM3, PLXND1, HID1, CDAN1, ACSF2, COL4A6, LYL1, SLC45A3, IRF2BP1, EHMT1, HOXB6, SCRIB, PVR, SHROOM2, STK11, LLGL1, GOLGA2P10, SIN3B, GUCD1, FDXR, SNPH, ETNK2,
ARHGEF18, MAN2C1, PEX10, CTD-2135J3.4, TNFRSF6B, RP11-178C3.8, HEXIM2, AP5B1, TNRC18P1, EPHB4, RHPN1, RP11-599B13.6, ARMC5, TTC38, SLC4A11, FLII, EEF2, MCAM, FAM3D, CTDP1, FADS3, EFNA4, SPTBN2, ZNF524, RP11-302M6.4,
PFKL, APBA2, ZBED4, AMDHD2, GNA11, PRR29, RP11-927P21.7, TNIP2, RGS11, DCHS1, HGS, RGS19, VPS37D, GTF3C1, TSPEAR, PLEKHM1, ARRDC1, SLC43A2, CORO1B, RP11-290H9.2, OSBPL7, SEMA3F, TSPAN9, ZBTB45P1, CMTM1,
ABI3, ALOX12, F8A2, HOXB8, C17orf67, TMCC2, TMX2-CTNND1, DIPK2B, TXNRD2, TACSTD2, RP11-934B9.3, IFFO2, RNF31, ST6GALNAC4, BOK, CPSF1, ZXDA, HSPA12B, TG, CTBP1, APLN, FSCN1, SMARCD2, TRIM35, KIF28P,
SELENOO, DOCK6, NINL, TNFRSF10C, PLCG1, AC004837.3, JUP, AK1, PBXIP1, MCRIP1, CLEC4GP1, EFNB1, EDC4, NECAP2, ITGB3, TCF15, CHAD, ACTL10, SLC9A5, ZNF771, CACTIN, TBC1D3B, CLPB, ZBTB7B, C20orf204
